Organism: Homo sapiens
Source: Harmonizome dataset CCLE Cell Line Gene CNV Profiles
Set type: cell line
Association: gene-cell line associations by copy number variation of gene across cell lines
Measurement: copy number variation by microarray

High copy number (65):
- COG5 (component of oligomeric golgi complex 5)
- GPR22 (G protein-coupled receptor 22)
- POMC (proopiomelanocortin)
- DNAJC27 (DnaJ heat shock protein family (Hsp40) member C27)
- EFR3B (EFR3 homolog B)
- DNAJC27-AS1 (DNAJC27 antisense RNA 1)
- PSG8 (pregnancy specific beta-1-glycoprotein 8)
- CENPO (centromere protein O)
- PTRHD1 (peptidyl-tRNA hydrolase domain containing 1)
- ADCY3 (adenylate cyclase 3)
- ITSN2 (intersectin 2)
- NCOA1 (nuclear receptor coactivator 1)
- PIR (pirin)
- PIR-FIGF (PIR-FIGF readthrough)
- LOC100289650
- PSG10P (pregnancy specific beta-1-glycoprotein 10, pseudogene)
- TSPAN7 (tetraspanin 7)
- BCAP29 (B cell receptor associated protein 29)
- DUS4L (dihydrouridine synthase 4 like)
- SLC26A4-AS1 (SLC26A4 antisense RNA 1)
- SLC26A4 (solute carrier family 26 member 4)
- OR4F17 (olfactory receptor family 4 subfamily F member 17)
- FAM153A (family with sequence similarity 153 member A)
- GLIDR (glioblastoma down-regulated RNA)
- TYW1 (tRNA-yW synthesizing protein 1 homolog)
- LINC01002 (long independently transcribed non-coding RNA 1002)
- ARHGEF35 (Rho guanine nucleotide exchange factor 35)
- LINC00971 (long independently transcribed non-coding RNA 971)
- SDK1 (sidekick cell adhesion molecule 1)
- FGF7P3 (fibroblast growth factor 7 pseudogene 3)
- EGF (epidermal growth factor)
- GAR1 (GAR1 ribonucleoprotein)
- RRH (retinal pigment epithelium-derived rhodopsin homolog)
- LRIT3 (leucine rich repeat, Ig-like and transmembrane domains 3)
- TMEM38B (transmembrane protein 38B)
- PCDH20 (protocadherin 20)
- FKTN (fukutin)
- DIAPH3-AS1 (DIAPH3 antisense RNA 1)
- DIAPH3-AS2 (DIAPH3 antisense RNA 2)
- DIAPH3 (diaphanous related formin 3)
- TDRD3 (tudor domain containing 3)
- MIR3169 (microRNA 3169)
- TAL2 (TAL bHLH transcription factor 2)
- ZNF14 (zinc finger protein 14)
- FGL2 (fibrinogen like 2)
- FSD1L (fibronectin type III and SPRY domain containing 1 like)
- CCDC146 (coiled-coil domain containing 146)
- GSAP (gamma-secretase activating protein)
- APTR (Alu-mediated CDKN1A/p21 transcriptional regulator)
- PTPN12 (protein tyrosine phosphatase non-receptor type 12)
- RSBN1L (round spermatid basic protein 1 like)
- DHRS3 (dehydrogenase/reductase 3)
- RPL13AP17 (ribosomal protein L13a pseudogene 17)
- TMEM60 (transmembrane protein 60)
- PHTF2 (putative homeodomain transcription factor 2)
- VPS13D (vacuolar protein sorting 13 homolog D)
- MRGPRX1 (MAS related GPR family member X1)
- SEMA3C (semaphorin 3C)
- THSD7B (thrombospondin type 1 domain containing 7B)
- PCAT1 (prostate cancer associated transcript 1)
- HGF (hepatocyte growth factor)
- RNY4 (RNA, Ro60-associated Y4)
- GNAT3 (G protein subunit alpha transducin 3)
- UPK3BL1 (uroplakin 3B like 1)
- POLR2J2 (RNA polymerase II subunit J2)

Low copy number (91):
- NCALD (neurocalcin delta)
- MUS81 (MUS81 structure-specific endonuclease subunit)
- KCTD1 (potassium channel tetramerization domain containing 1)
- STS (steroid sulfatase)
- RAPGEF2 (Rap guanine nucleotide exchange factor 2)
- LRRC20 (leucine rich repeat containing 20)
- CFL1 (cofilin 1)
- GRID2 (glutamate ionotropic receptor delta type subunit 2)
- ANGPT1 (angiopoietin 1)
- MIR4767 (microRNA 4767)
- COQ3 (coenzyme Q3, methyltransferase)
- PNISR (PNN interacting serine and arginine rich protein)
- CLSTN2 (calsyntenin 2)
- RXRG (retinoid X receptor gamma)
- BCKDHB (branched chain keto acid dehydrogenase E1 subunit beta)
- USP45 (ubiquitin specific peptidase 45)
- COL24A1 (collagen type XXIV alpha 1 chain)
- CHRAC1 (chromatin accessibility complex subunit 1)
- FAXC (failed axon connections homolog, metaxin like GST domain containing)
- GSE1 (Gse1 coiled-coil protein)
- LOC100287036
- RMST (rhabdomyosarcoma 2 associated transcript)
- TENM2 (teneurin transmembrane protein 2)
- CR1 (complement C3b/C4b receptor 1 (Knops blood group))
- MIPOL1 (mirror-image polydactyly 1)
- MIR744 (microRNA 744)
- SNAR-A13 (small NF90 (ILF3) associated RNA A13)
- SNAR-A2 (small NF90 (ILF3) associated RNA A2)
- SNAR-A12 (small NF90 (ILF3) associated RNA A12)
- SNAR-C2 (small NF90 (ILF3) associated RNA C2)
- SNAR-C5 (small NF90 (ILF3) associated RNA C5)
- SNAR-C1 (small NF90 (ILF3) associated RNA C1)
- SNAR-A1 (small NF90 (ILF3) associated RNA A1)
- CASC8 (cancer susceptibility 8)
- AGO2 (argonaute RISC catalytic component 2)
- PTK2 (protein tyrosine kinase 2)
- MACROD2 (mono-ADP ribosylhydrolase 2)
- CELF4 (CUGBP Elav-like family member 4)
- PDE8B (phosphodiesterase 8B)
- ZNF678 (zinc finger protein 678)
- NME7 (NME/NM23 family member 7)
- TAF1B (TATA-box binding protein associated factor, RNA polymerase I subunit B)
- MIR570 (microRNA 570)
- TMEM178B (transmembrane protein 178B)
- IFT22 (intraflagellar transport 22)
- POU5F2 (POU domain class 5, transcription factor 2)
- MAP2K4 (mitogen-activated protein kinase kinase 4)
- SAMD12 (sterile alpha motif domain containing 12)
- PUDP (pseudouridine 5'-phosphatase)
- SHLD1 (shieldin complex subunit 1)
- CD200 (CD200 molecule)
- APOD (apolipoprotein D)
- PASD1 (PAS domain containing repressor 1)
- TXNRD1 (thioredoxin reductase 1)
- EID3 (EP300 interacting inhibitor of differentiation 3)
- CFAP418-AS1 (CFAP418 antisense RNA 1)
- RP1L1 (RP1 like 1)
- OR4C11 (olfactory receptor family 4 subfamily C member 11)
- MACROD2-AS1 (MACROD2 antisense RNA 1)
- LINC00700 (long independently transcribed non-coding RNA 700)
- CYTOR (cytoskeleton regulator RNA)
- PFKP (phosphofructokinase, platelet)
- ADARB2-AS1 (ADARB2 antisense RNA 1)
- LINC00200 (long independently transcribed non-coding RNA 200)
- IDI1 (isopentenyl-diphosphate delta isomerase 1)
- IDI2-AS1 (IDI2 antisense RNA 1)
- IDI2 (isopentenyl-diphosphate delta isomerase 2)
- GTPBP4 (GTP binding protein 4)
- LARP4B (La ribonucleoprotein 4B)
- ARB2A (ARB2 cotranscriptional regulator A)
- KIAA0825 (KIAA0825)
- COL26A1 (collagen type XXVI alpha 1 chain)
- LOC642846 (DEAD/H (Asp-Glu-Ala-Asp/His) box polypeptide 11-like)
- CDCA7L (cell division cycle associated 7 like)
- SS18 (SS18 subunit of BAF chromatin remodeling complex)
- PSMA8 (proteasome 20S subunit alpha 8)
- LIPH (lipase H)
- WDR37 (WD repeat domain 37)
- PRKCA (protein kinase C alpha)
- TRAPPC9 (trafficking protein particle complex subunit 9)
- TAF4B (TATA-box binding protein associated factor 4b)
- DOCK1 (dedicator of cytokinesis 1)
- AQP4 (aquaporin 4)
- PCAT18 (prostate cancer associated transcript 18)
- CCSER1 (coiled-coil serine rich protein 1)
- LINC00701 (long independently transcribed non-coding RNA 701)
- LOC390705 (protein phosphatase 2 regulatory subunit B''beta pseudogene)
- SMAD4 (SMAD family member 4)
- LARGE1 (LARGE xylosyl- and glucuronyltransferase 1)
- AQP4-AS1 (AQP4 antisense RNA 1)
- ZNF521 (zinc finger protein 521)

Set: SW480
